Regulon: BPC5 binding targets
Species: Arabidopsis thaliana
Database: Plant Cistrome DAP-seq (O'Malley et al. 2016)
Family: BBRBPC
Product: basic pentacysteine 5
GEO sample: GSM1925148
Assay: DAP-seq on PCR-amplified, unmethylated leaf genomic DNA
Peaks: 160
Target rule: peak summit from 1,000 bp upstream to 200 bp downstream of the gene start

Genes with a peak near their start (54):
APL, ARF8, AT1G11900, AT1G14300, AT1G15590, AT1G15770, AT1G16858, AT1G16860, AT1G33640, AT1G63100, AT1G66345, AT1G72410, AT1G78170, AT2G01010, AT2G01020, AT2G01021, AT2G01023, AT2G03660, AT2G08986, AT2G20625, AT2G21260, AT2G39415, AT2G40802, AT2G43800, AT3G01260,
AT3G19740, AT3G30580, AT3G41761, AT3G41979, AT3G45810, AT3G55780, AT3G59610, AT5G10340, AT5G14020, AT5G14030, BIN2, D6PK, DRG1, EIF4A-III, ELF5A-3, GALK, GBF2, GEX3, GSO1, GXM2, IAA5, KAN, MYB23, MYB26, NYC1,
RPK2, SERK2, STY2, UFD1
